Organism: Homo sapiens
Source: miEAA, HMDD precursor

microRNAs (10):
hsa-mir-1207 hsa-mir-146a hsa-mir-148a hsa-mir-148b hsa-mir-155 hsa-mir-183 hsa-mir-200a hsa-mir-200b hsa-mir-21 hsa-mir-429

microRNA set: Glomerulonephritis
